Organism: Homo sapiens
Source: Enrichr library WikiPathways 2024 Human
Set type: genes taking part in a curated pathway
Resource: https://www.wikipathways.org/

Genes (9):
- ALAD (aminolevulinate dehydratase)
- CPOX (coproporphyrinogen oxidase)
- FECH (ferrochelatase)
- UROD (uroporphyrinogen decarboxylase)
- ALAS1 (5'-aminolevulinate synthase 1)
- HMBS (hydroxymethylbilane synthase)
- UROS (uroporphyrinogen III synthase)
- PPOX (protoporphyrinogen oxidase)
- ALAS2 (5'-aminolevulinate synthase 2)

Gene list: Hemesynthesis Defects And Porphyrias WP5169
